Disease: mucopolysaccharidosis type IIIC
Species: Drosophila melanogaster
Database: Alliance of Genome Resources disease annotations
Description: A mucopolysaccharidosis III that has material basis in homozygous or compound heterozygous mutation in the HGSNAT gene on chromosome 8p11.2-p11.1.
Identifier: DOID:0111393
Synonyms: Acetyl-CoA alpha-glucosaminide acetyltransferase deficiency; heparan-alpha-glucosaminide N-acetyltransferase deficiency; HGSNAT deficiency; MPS 3 C; MPS3C; MPS III C
Parent terms: is a autosomal recessive disease; is a mucopolysaccharidosis III
Evidence codes: IEA electronic annotation

Associated genes (1):
- Hgsnat (Heparan-alpha-glucosaminide N-acetyltransferase): implicated, CEA (P{KK108604}unspecified) PMID:38238109; CEA (P{GD1163}unspecified) PMID:38238109; CEA (P{EPgy2}Hgsnat<EY08878>) PMID:38238109 | implicated via orthology, IEA based on HGSNAT (Hsa), Hgsnat (Mmu)
